Disease: response to simvastatin
Species: Homo sapiens
Database: DisGeNET, all sources
UMLS: C3894553
Class: Cell Function

Score 0.1 to 0.3 (21):
DARS1 CLN8 FGF14 MCM6 PRRX1 MRPL12 NRXN1 GABBR2 RBM19 SCGN TRIOBP NLGN1 FBXL7 PEX5L CFAP44 BICC1 PBX4 EDARADD ST6GALNAC3 ZNF775 LINC02484
